GO term: primary piRNA processing
Species: Drosophila melanogaster
Database: Gene Ontology annotations
Description: The process involved in converting precursor piRNAs into non-overlapping, contiguous primary piRNAs (approximately 24-30-nt piRNAs with a preference for a 5' uridine (U) via the endonucleolytic activity of cytosolic PIWI. This may include pre-piRNA maturation of 3' ends by trimming and 2'-O-methylation.
Identifier: GO:0140990
Parent terms: is a piRNA processing
Aspect: biological process
Evidence codes: IBA biological aspect of ancestor; IDA direct assay; IGI genetic interaction; IMP mutant phenotype; IPI physical interaction; TAS traceable author statement

Genes annotated directly (14):
- armi (armitage): involved in, IMP PMID:22902557; IMP PMID:23665227; IMP PMID:26494711; IMP PMID:31076285; 2 more
- BoYb (Brother of Yb): involved in, IMP PMID:21863019; IBA
- daed (daedalus): involved in, IMP PMID:31123065
- fs(1)Yb (female sterile (1) Yb): involved in, IDA (occurs in Yb body) PMID:21106531; IMP PMID:23665227; IMP PMID:31267711; IBA
- Gasz (gasz): involved in, IMP PMID:23665227; IMP PMID:23665231; IMP PMID:31123065; IMP PMID:31833223; 1 more
- Hen1 (Hen1 methyltransferase): involved in, TAS PMID:25335561
- mino (minotaur): involved in, IMP PMID:23788724
- Nbr (Nibbler): involved in, IMP PMID:26718004
- papi (papi): involved in, IPI with piwi PMID:29531043
- piwi (P-element induced wimpy testis): involved in, IMP PMID:22902557; IMP PMID:26494711; IMP PMID:31833223
- shu (shutdown): involved in, IMP PMID:22753781; IMP PMID:22902557
- SoYb (Sister of Yb): involved in, IGI with BoYb PMID:21863019; IGI with BoYb PMID:22902557; IPI with fs(1)Yb PMID:31267711; IBA
- vret (vreteno): involved in, IMP PMID:21831924; IMP PMID:21863019; IMP PMID:22902557; IPI with fs(1)Yb PMID:31267711
- zuc (zucchini): involved in, IMP PMID:23665227; IMP PMID:27851737; IMP PMID:31833223
